Organism: Homo sapiens
Source: Harmonizome dataset HMDB Metabolites of Enzymes
Set type: metabolite
Association: protein-metabolite associations by manual literature curation
Measurement: association by literature curation

Genes (34):
- APOA1 (apolipoprotein A1)
- APOA4 (apolipoprotein A4)
- APOA5 (apolipoprotein A5)
- APOB (apolipoprotein B)
- APOC3 (apolipoprotein C3)
- APOE (apolipoprotein E)
- CD36 (CD36 molecule (CD36 blood group))
- CEL (carboxyl ester lipase)
- CES1 (carboxylesterase 1)
- CETP (cholesteryl ester transfer protein)
- CPT1A (carnitine palmitoyltransferase 1A)
- CPT1B (carnitine palmitoyltransferase 1B)
- CPT2 (carnitine palmitoyltransferase 2)
- DGAT1 (diacylglycerol O-acyltransferase 1)
- DGAT2 (diacylglycerol O-acyltransferase 2)
- LIPA (lipase A, lysosomal acid type)
- LIPC (lipase C, hepatic type)
- LIPE (lipase E, hormone sensitive type)
- LIPF (lipase F, gastric type)
- LIPG (lipase G, endothelial type)
- LPL (lipoprotein lipase)
- MGLL (monoglyceride lipase)
- MOGAT1 (monoacylglycerol O-acyltransferase 1)
- MOGAT2 (monoacylglycerol O-acyltransferase 2)
- MOGAT3 (monoacylglycerol O-acyltransferase 3)
- MTTP (microsomal triglyceride transfer protein)
- P4HB (prolyl 4-hydroxylase subunit beta)
- PLB1 (phospholipase B1)
- PNLIP (pancreatic lipase)
- PNLIPRP1 (pancreatic lipase related protein 1)
- PNLIPRP2 (pancreatic lipase related protein 2 (gene/pseudogene))
- PNPLA3 (patatin like domain 3, 1-acylglycerol-3-phosphate O-acyltransferase)
- PNPLA4 (patatin like domain 4, phospholipase and triacylglycerol lipase)
- SLC27A1 (solute carrier family 27 member 1)

Set: TG(18:0/20:5(5Z,8Z,11Z,14Z,17Z)/20:4(5Z,8Z,11Z,14Z))
Link: http://www.hmdb.ca/metabolites/HMDB45386
